Gene list: TG(20:2n6/18:3(9Z,12Z,15Z)/18:3(9Z,12Z,15Z))
Species: Homo sapiens
Database: Harmonizome dataset HMDB Metabolites of Enzymes
Link: http://www.hmdb.ca/metabolites/HMDB53569
Set type: metabolite
Association: protein-metabolite associations by manual literature curation
Measurement: association by literature curation

Genes (34):
CPT1A, PLB1, CETP, P4HB, APOE, APOA5, MGLL, CEL, CES1, PNPLA4, LIPG, MOGAT1, APOA4, PNLIPRP2, DGAT1, PNLIPRP1, MTTP, APOB, CPT1B, SLC27A1, PNPLA3, LIPF, LIPE, LPL, PNLIP,
APOA1, LIPC, CPT2, APOC3, MOGAT3, CD36, LIPA, MOGAT2, DGAT2
